Organism: Homo sapiens
Source: ChEA3 tissue library, pancreas
Content: genes co-expressed with the factor in samples of this tissue

Co-expressed genes (300):
USP30 PPP6C TBC1D15 PPP3CC BMAL1 ZNF287 MTF1 LMBRD1 SLC36A4 TANK UBE2J1 METTL14 CCNI INTS12 CDKN2AIP PPT1 WBP11 EPC2 ARL8B VAPA GPX3 LLNLR-285B5.1 RSBN1 USP2 DPP8
TSG101 SNRPGP4 RP11-724O16.1 RP11-26J3.4 RAB22A TAB2 SH3GLB1 SNX2 GNPDA2 PTGES3P2 RAB18 RHOA SLC46A3 MSL2 TTC8 FOXJ3 RAD17 IDH3A GPR137B ENPP5 RP11-848P1.7 IFIT5 WDSUB1 MAP1LC3B JAZF1
ZNF582 RAB14 TOX ZPBP RNF11 SEC63 MORF4L1 RFXAP RAB5A UBAP1 WI2-1896O14.1 SOS2 IDS DAZAP2 TSPYL4 HNRNPH2 VAMP4 RSPH14 CGGBP1 SARAF ZNF699 ZBTB21 RP5-1052I5.2 ITM2B UBE2D3
MAPK1IP1L DCP1B TPD52 TRAF6 MBIP ITFG1 POLR3F JKAMP SLU7 CNOT8 ZFP3 TBC1D22B ZNF415 LSM14A EIF1 PTCHD3P1 ZBTB14 AC099535.4 CPEB3 TSPAN7 GORASP2 FAM117A TAF9B HIPK1 RRAGC
TMOD1 EIF4E3 IPMK PCNP HNRNPR RAB39B FHIP2A PDCD4 ATE1 TERF2IP GNA13 NUCB2 CTC-559E9.12 SCG3 CTSO RP11-108M9.5 RCBTB1 BLTP3B TENT4B TMX4 RNF13 SOCS4 CCDC47 LMO2 AZI2
GPRASP3 RP11-366M4.11 MMGT1 LTAP1 ZC3H7A RBM22 RAB1A PCDHB4 MKRN2 PPP3CB WAC ZNF615 ATOSA FYTTD1 ZNF800 SYNJ1 PPP2CB MTRF1L ZNF507 MRFAP1 CCR9 GRAMD2B ANXA7 AKIRIN1 CREBL2
LATS1 MFSD6 CYLD UTP3 TASP1 LYSMD3 ZNF654 RNF38 SGCZ HABP4 BBS4 RASSF5 ZFP28 BRAF ABHD17B DCAF10 HELQ CDC73 ZCCHC18 SAMTOR PGRMC2 BCL2L11 AQP4 TBCEL CSGALNACT2
RYBP ASB14 TMEM117 ARB2A GOLGA7 MIS12 CLU ANKRA2 VAMP3 CIPC BCOR ATAD1 RAP1A DNAJC27 SMG7 PBX3 FBXO25 SEC24D CTBS ISCA1 BICRAL UBE2QL1 KCNC2 NANP CTD-3105H18.18
USP12 TBK1 RFPL3S CERT1 CREG1 MEF2A ZNF175 FOXO1 ARL2BP GLT1D1 AGGF1 WDR37 API5 MTMR12 UBQLN1 PAIP2 TSHZ1 PITPNA MAP4K5 RORA FMN2 SEC62 INSM2 HERC3 ELAC1
CHIC2 SMARCE1 RBM18 IK ZBTB6 MAP3K2 LIG4 SGCE LRRC8B ERICH6 UBL3 ST7 DNAJC25-GNG10 FAM209A MAPRE2 NAP1L5 CRY1 CEP120 IGLL3P MARCHF5 SELENOF CDC14A PAPOLA QPCT TMEM167B
GS1-259H13.13 LAMP2 PIK3CA PPP4R3B PPM1A RP11-18B3.2 ARL15 COPS2 RNF111 RAB2A CDC37L1 CUL3 SIK3 RBM11 GPR42 PNMA1 HDX CGRRF1 SESN1 MAPRE3 FBXO30 SSR1 ANGPTL5 TDP2 MBP
FFAR3 RP4-800M22.1 RRAGA KIAA0319 CHGB PCDHA5 CBLL1 AC006153.3 GYG1 SLC25A12 AL355480.3 TNKS2 USP38 LSM12P1 RP11-1319K7.1 RP11-195E2.2 PUM2 ERMAP SBDS RIC8B TMEM59 YPEL5 CSDE1 AK3 PPTC7

Transcription factor: IKZF5 (IKAROS family zinc finger 5)
